REACTOME_COLLAGEN_CHAIN_TRIMERIZATION
Mus musculus, MSigDB 2026.2.Mm, Reactome pathways

Collagen chain trimerization

Exact source: R-MMU-8948216

Members (35):
- Col9a1 (collagen, type IX, alpha 1)
- Col5a3 (collagen, type V, alpha 3)
- Col28a1 (collagen, type XXVIII, alpha 1)
- Col27a1 (collagen, type XXVII, alpha 1)
- Col2a1 (collagen, type II, alpha 1)
- Col7a1 (collagen, type VII, alpha 1)
- Col9a3 (collagen, type IX, alpha 3)
- Col16a1 (collagen, type XVI, alpha 1)
- Col6a2 (collagen, type VI, alpha 2)
- Col18a1 (collagen, type XVIII, alpha 1)
- Col9a2 (collagen, type IX, alpha 2)
- Col22a1 (collagen, type XXII, alpha 1)
- Col5a1 (collagen, type V, alpha 1)
- Col25a1 (collagen, type XXV, alpha 1)
- Col23a1 (collagen, type XXIII, alpha 1)
- Col10a1 (collagen, type X, alpha 1)
- Col12a1 (collagen, type XII, alpha 1)
- Col6a6 (collagen, type VI, alpha 6)
- Col19a1 (collagen, type XIX, alpha 1)
- Col11a2 (collagen, type XI, alpha 2)
- Col6a1 (collagen, type VI, alpha 1)
- Col14a1 (collagen, type XIV, alpha 1)
- Col17a1 (collagen, type XVII, alpha 1)
- Col3a1 (collagen, type III, alpha 1)
- Col13a1 (collagen, type XIII, alpha 1)
- Col20a1 (collagen, type XX, alpha 1)
- Col8a1 (collagen, type VIII, alpha 1)
- Col24a1 (collagen, type XXIV, alpha 1)
- Col6a3 (collagen, type VI, alpha 3)
- Col6a5 (collagen, type VI, alpha 5)
- Col8a2 (collagen, type VIII, alpha 2)
- Col11a1 (collagen, type XI, alpha 1)
- Col15a1 (collagen, type XV, alpha 1)
- Col26a1 (collagen, type XXVI, alpha 1)
- Col5a2 (collagen, type V, alpha 2)
